Organism: Homo sapiens
Source: Harmonizome dataset GO Biological Process Annotations 2015
Set type: biological process

Genes (7):
- AJUBA (ajuba LIM protein)
- CD34 (CD34 molecule)
- HYOU1 (hypoxia up-regulated 1)
- PINK1 (PTEN induced kinase 1)
- RWDD3 (RWD domain containing 3)
- TMBIM6 (transmembrane BAX inhibitor motif containing 6)
- USP19 (ubiquitin specific peptidase 19)

Gene set: regulation of cellular response to hypoxia
Any process that modulates the frequency, rate or extent of cellular response to hypoxia. (Gene Ontology, GO_1900037)
Link: http://amigo.geneontology.org/amigo/term/GO:1900037
